Set: IgA immunoglobulin complex
Species: Homo sapiens
Database: Enrichr library Jensen COMPARTMENTS
Set type: proteins located in a subcellular compartment
Resource: http://compartments.jensenlab.org/

Genes (41):
CD38, DHDDS, CD79A, JCHAIN, SERPINA6, IL5, CD8A, MLN, MIGA1, C1GALT1C1, TRO, TNFSF13, EDAR, MYOM2, IL4, ACKR2, PIGA, CD40LG, CCL21, CCL19, CXCL9, CD19, TGFB1, NTAN1, STX1B,
THY1, MMUT, CD72, CCL25, FCGR3B, IL2, CD4, MADCAM1, FCGR3A, A2M, PIAS4, CD5, TNFSF15, IL10, SMAD3, EPX
